Organism: Homo sapiens
Source: Enrichr library BioPlex 2017
Set type: proteins that physically interact with the named protein or belong to its complex
Resource: http://bioplex.hms.harvard.edu/

Genes (11):
SYNGR2, VAMP3, REEP6, MFSD12, TMEM192, RTN2, TMEM120A, NECTIN2, GCA, TSPAN15, HSPA5

Set: SYPL2
